microRNA set: Mbd6
Species: Mus musculus
Database: miEAA, miRTarBase mature

microRNAs (1):
- mmu-miR-24-3p
